# PC(20:1(11Z)/20:4(5Z,8Z,11Z,14Z))

Organism: Homo sapiens
Source: Harmonizome dataset HMDB Metabolites of Enzymes
Set type: metabolite
Association: protein-metabolite associations by manual literature curation
Measurement: association by literature curation

Genes (77):
- PLA2G4B (phospholipase A2 group IVB)
- PLA2G2E (phospholipase A2 group IIE)
- PLSCR4 (phospholipid scramblase 4)
- PLD2 (phospholipase D2)
- ABCB4 (ATP binding cassette subfamily B member 4)
- PNPLA6 (patatin like domain 6, lysophospholipase)
- PLD6 (phospholipase D family member 6)
- PLSCR3 (phospholipid scramblase 3)
- PLCD3 (phospholipase C delta 3)
- PCYT1A (phosphate cytidylyltransferase 1A, choline)
- CHPT1 (choline phosphotransferase 1)
- PLA2G1B (phospholipase A2 group IB)
- PITPNM1 (phosphatidylinositol transfer protein membrane associated 1)
- PLSCR2 (phospholipid scramblase 2)
- PITPNB (phosphatidylinositol transfer protein beta)
- PLSCR5 (phospholipid scramblase family member 5)
- PLA2G15 (phospholipase A2 group XV)
- LCAT (lecithin-cholesterol acyltransferase)
- LYPLA2 (lysophospholipase 2)
- APOA5 (apolipoprotein A5)
- SGMS1 (sphingomyelin synthase 1)
- PTDSS1 (phosphatidylserine synthase 1)
- PLA2G10 (phospholipase A2 group X)
- ATP9A (ATPase phospholipid transporting 9A)
- PLD3 (phospholipase D family member 3)
- PLA2G12A (phospholipase A2 group XIIA)
- PLA2G4D (phospholipase A2 group IVD)
- PEMT (phosphatidylethanolamine N-methyltransferase)
- SCGB1A1 (secretoglobin family 1A member 1)
- PLA2G2F (phospholipase A2 group IIF)
- PITPNM3 (PITPNM family member 3)
- PLSCR1 (phospholipid scramblase 1)
- MOGAT2 (monoacylglycerol O-acyltransferase 2)
- ATP8A1 (ATPase phospholipid transporting 8A1)
- ATP11C (ATPase phospholipid transporting 11C (ATP11C blood group))
- PLA2G5 (phospholipase A2 group V)
- PITPNA (phosphatidylinositol transfer protein alpha)
- PLD1 (phospholipase D1)
- PLA2G12B (phospholipase A2 group XIIB)
- ATP10A (ATPase phospholipid transporting 10A (putative))
- PEBP1 (phosphatidylethanolamine binding protein 1)
- LPCAT1 (lysophosphatidylcholine acyltransferase 1)
- ATP10D (ATPase phospholipid transporting 10D (putative))
- PLB1 (phospholipase B1)
- PLA2G2C (phospholipase A2 group IIC)
- PLA2G3 (phospholipase A2 group III)
- PLA2G4C (phospholipase A2 group IVC)
- CLC (Charcot-Leyden crystal galectin)
- CEPT1 (choline/ethanolamine phosphotransferase 1)
- PLA2G4A (phospholipase A2 group IVA)
- PITPNM2 (phosphatidylinositol transfer protein membrane associated 2)
- ATP8B4 (ATPase phospholipid transporting 8B4 (putative))
- CHKA (choline kinase alpha)
- LYPLA1 (lysophospholipase 1)
- PLA2G2D (phospholipase A2 group IID)
- PLTP (phospholipid transfer protein)
- PLA2G4F (phospholipase A2 group IVF)
- SGMS2 (sphingomyelin synthase 2)
- ATP11A (ATPase phospholipid transporting 11A)
- ATP8B2 (ATPase phospholipid transporting 8B2)
- LPCAT2 (lysophosphatidylcholine acyltransferase 2)
- PCTP (phosphatidylcholine transfer protein)
- PLA2G4E (phospholipase A2 group IVE)
- ATP8A2 (ATPase phospholipid transporting 8A2)
- LRAT (lecithin retinol acyltransferase)
- ATP8B3 (ATPase phospholipid transporting 8B3)
- PEBP4 (phosphatidylethanolamine binding protein 4)
- ARFGAP1 (ARF GTPase activating protein 1)
- PLA2G2A (phospholipase A2 group IIA)
- ATP11B (ATPase phospholipid transporting 11B (putative))
- BDH1 (3-hydroxybutyrate dehydrogenase 1)
- ATP10B (ATPase phospholipid transporting 10B (putative))
- PLA2G6 (phospholipase A2 group VI)
- LPCAT3 (lysophosphatidylcholine acyltransferase 3)
- ATP8B1 (ATPase phospholipid transporting 8B1)
- PLD4 (phospholipase D family member 4)
- PCYT1B (phosphate cytidylyltransferase 1B, choline)

Link: http://www.hmdb.ca/metabolites/HMDB08312
